Organism: Danio rerio
Source: Gene Ontology annotations
Aspect: molecular function
Evidence codes: IEA electronic annotation

Genes annotated directly (1):
- cyp27a3 (cytochrome P450 family 27 subfamily A member 3): enables, IEA

GO term: cholestanetetraol 26-dehydrogenase activity
Catalysis of the reaction: 5beta-cholestane-3alpha,7alpha,12alpha-triol + 5 H+ + 3 O2 + 6 reduced [adrenodoxin] = (25R)-3alpha,7alpha,12alpha-trihydroxy-5beta-cholestan-26-oate + 4 H2O + 6 oxidized [adrenodoxin].
Identifier: GO:0047748
Synonyms: 5beta-cholestane-3alpha,7alpha,12alpha,26-tetraol:NAD+ 26-oxidoreductase activity; 5beta-cholestane-3alpha,7alpha,12alpha,26-tetrol dehydrogenase activity; cholestanetetrol 26-dehydrogenase activity; TEHC-NAD oxidoreductase activity
Parent terms: is a oxidoreductase activity, acting on paired donors, with incorporation or reduction of molecular oxygen, reduced iron-sulfur protein as one donor, and incorporation of one atom of oxygen
